Organism: Xenopus laevis
Source: Alliance of Genome Resources disease annotations
Evidence codes: IEA electronic annotation

Associated genes (2):
- unc45b.S (unc-45 myosin chaperone B S homeolog): implicated via orthology, IEA based on UNC45B (Hsa)
- unc45b.L (unc-45 myosin chaperone B L homeolog): implicated via orthology, IEA based on UNC45B (Hsa)

Disease: myofibrillar myopathy 11
A myofibrillar myopathy that is characterized by onset of slowly progressive proximal muscle weakness in the first decade of life and that has material basis in homozygous or compound heterozygous mutation in the UNC45B gene on chromosome 17q11.
Identifier: DOID:0081338
Synonyms: congenital myopathy with eccentric cores; MFM11
Parent terms: is a myofibrillar myopathy
